Set: picalm
Organism: Homo sapiens
Source: Harmonizome dataset GeneRIF Biological Term Annotations
Set type: biological term
Association: gene-biological term associations from literature-supported statements describing functions of genes
Measurement: association by literature curation
phosphatidylinositol binding clathrin assembly protein. This gene encodes a clathrin assembly protein, which recruits clathrin and adaptor protein complex 2 (AP2) to cell membranes at sites of coated-pit formation and clathrin-vesicle assembly. The protein may be required to determine the amount of membrane to be recycled, possibly by regulating the size of the clathrin cage. The protein is involved in AP2-dependent clathrin-mediated endocytosis at the neuromuscular junction. A chromosomal translocation t(10;11)(p13;q14) leading to the fusion of this gene and the MLLT10 gene is found in acute lymphoblastic leukemia, acute myeloid leukemia and malignant lymphomas. The polymorphisms of this gene are associated with the risk of Alzheimer disease. Multiple alternatively spliced transcript variants encoding different isoforms have been found for this gene. [provided by RefSeq, May 2011] (NCBI Entrez Gene Database, 8301)

Genes (6):
- APOE (apolipoprotein E)
- APP (amyloid beta precursor protein)
- BIN1 (bridging integrator 1)
- CLU (clusterin)
- CR1 (complement C3b/C4b receptor 1 (Knops blood group))
- PICALM (phosphatidylinositol binding clathrin assembly protein)
